Set: nicotinamide nucleotide metabolic process (GO:0046496)
Species: Caenorhabditis elegans
Database: WormEnrichr library Coexpression Predicted GO Biological Process 2018
Set type: genes predicted for the term from their co-expression with genes already linked to it

Genes (187):
vha-6, nhx-8, Y41D4A.4, act-1, pcp-1, coq-8, Y32F6A.4, srdh-1, K02F3.2, bcat-1, alh-8, mlc-1, prk-1, eelo-2, rps-4, haao-1, sec-23, nkb-1, asg-2, gas-1, pcp-2, klf-1, fshr-1, pas-7, tsn-1,
gpi-1, elo-3, acaa-2, elo-1, zipt-2.1, unc-27, rpl-9, AC3.5, oatr-1, ech-7, eat-6, gta-1, snf-3, coq-1, cpr-5, nstp-2, col-42, B0395.3, nuo-5, kcc-2, cyp-33C9, cox-15, asp-3, glna-1, spl-3,
strt-10, asp-5, sptl-1, rml-1, hphd-1, inx-16, acly-1, tmem-135, pgk-1, gpd-2, T04A8.7, kat-1, acl-7, pod-2, gcp-2.1, acox-1.4, zip-3, vha-16, aqp-7, ctsa-3.1, fce-1, nep-2, wars-1, R08F11.1, adt-2,
gba-1, mbl-1, got-2.2, nspg-6, bckd-1A, cpna-1, ech-5, asb-2, C18B2.5, asp-2, Y16B4A.2, ldp-1, sulp-7, pmt-1, pgm-1, fbp-1, elo-2, hxk-2, dhcr-24, hpd-1, pgp-3, Y7A5A.1, F56F10.1, prdh-1, F35C8.5,
erm-1, rhr-1, copb-1, K12H4.7, vha-5, cept-1, B0303.11, fars-1, pah-1, tnt-2, vha-12, let-754, Y70G10A.3, fat-2, gob-1, alp-1, vha-4, C04E12.4, mca-3, tpi-1, asp-1, aldo-1, kcc-1, clp-7, phb-1,
pck-1, pxl-1, fat-6, atp-2, catp-7, act-5, kin-16, unc-54, men-1, F09E5.3, copg-1, aagr-2, csq-1, cyp-34A8, pck-2, haf-4, smp-2, gpd-3, mdh-1, fum-1, abhd-3.2, rack-1, C31H5.6, bas-1, ltah-1.2,
R07E3.1, bckd-1B, gsy-1, ctsa-2, tdo-2, pmt-2, fbl-1, abhd-3.1, unc-11, aagr-1, mlc-2, K07E3.4, acs-1, cpr-4, osm-11, hsp-6, nduf-9, mxl-3, clp-1, got-1.2, etfa-1, pcp-3, apy-1, msi-1, C01B10.3,
nkb-3, trak-1, spl-1, cpl-1, rps-3, saeg-1, lev-11, pph-5, mdh-2, T25B9.9, haf-9, upp-1
